trhr
Homo sapiens, Harmonizome dataset GeneRIF Biological Term Annotations

thyrotropin-releasing hormone receptor. This gene encodes a G protein-coupled receptor for thyrotropin-releasing hormone (TRH). Upon binding to TRH, this receptor activates the inositol phospholipid-calcium-protein kinase C transduction pathway. Mutations in this gene have been associated with generalized thyrotropin-releasing hormone resistance. [provided by RefSeq, Sep 2011] (NCBI Entrez Gene Database, 7201)

Set type: biological term
Association: gene-biological term associations from literature-supported statements describing functions of genes
Measurement: association by literature curation

Genes (2):
GNA11 TRHR
